SNX17
Homo sapiens, Harmonizome dataset Pathway Commons Protein-Protein Interactions

sorting nexin 17. This gene encodes a member of the sorting nexin family. Members of this family contain a phox (PX) domain, which is a phosphoinositide binding domain, and are involved in intracellular trafficking. This protein does not contain a coiled coil region, like some family members, but contains a B41 domain. This protein interacts with the cytoplasmic domain of P-selectin, and may function in the intracellular trafficking of P-selectin. Alternative splicing results in multiple transcript variants encoding different isoforms. [provided by RefSeq, May 2012] (NCBI Entrez Gene Database, 9784)

Link: http://www.ncbi.nlm.nih.gov/gene/9784
Set type: interacting protein
Association: protein-protein associations from low-throughput or high-throughput protein-protein interaction data
Measurement: association by data aggregation

Genes (484):
BAIAP2, PPP2R1B, BLOC1S4, MYO6, USE1, ARL6IP1, VPS51, LAMP2, CASK, SACM1L, SCAMP1, ARL2, BIN1, SEC22B, VPS52, ILK, KNTC1, PDCD4, AP2A2, VPS33B, MCM2, HAUS3, VPS45, TXLNA, ARAP3,
CDK11A, STX5, EPB41L5, ATP6V1A, GDI2, DYNLRB1, XPOT, TNFAIP8, NEK9, ATP6V1E1, XPO4, SNX4, RAB25, SMAD4, CAB39, CDC42, MOSPD2, ITPK1, SCAMP2, GM2A, VPS39, VPS29, PTP4A1, SELP, RPS6KA5,
VTA1, TTI1, SDF4, RHOF, DUSP3, NEU1, ARHGEF10L, SCAMP3, EPB41L2, SNX7, RAC1, WDFY1, HNF4A, RIC8A, JAK1, TNK1, RAB5B, HOOK2, CRK, SH3GL2, PTK2B, RAB20, AP3B1, SEPTIN2, HIP1,
BLOC1S2, ARFRP1, ARHGAP1, SEL1L, SNAP29, ARL8B, STX18, SELENBP1, TSC1, GNAQ, ATP6V1D, SCFD2, EHD1, ARL15, RANBP1, NAPG, TMED1, RAP2B, SMC3, ATP6V1B2, TBC1D17, CTSA, VPS37B, SNX12, ROCK1,
VPS36, WDFY3, PTK2, PLEKHF2, ABR, KLC2, ANKFY1, NSF, VRK1, PCTP, IRF9, SNX15, RALB, GBA1, STAM, MAPK3, ATP6V0C, VLDLR, ATP6V1H, VASP, AP3M1, ACAP2, HNF1A, SNX1, SCARB2,
PACSIN2, SNX3, RUFY1, TRAPPC5, PSAP, RRAS, MAPK13, RABL2A, RPS6KA1, TRAPPC4, VPS25, MVP, COG5, STEAP3, CPLX1, MAP2K4, SIGMAR1, PHLDA3, RHOG, PRKAR2A, VPS26A, PDS5A, OSBP, COG4, STAT3,
GOPC, PGAM5, TAP1, COPZ1, PHLDA2, DYNC1LI1, EXPH5, GNA11, CLTA, HOOK1, ANAPC7, SNAPIN, SEC31A, GPRC5A, GTPBP1, STX3, SEC61A1, TLN1, ERGIC1, RAB21, RAB13, MAPK14, AP2B1, PCYOX1, COPB2,
MAPKAPK2, TJP2, STAT6, RAB5A, TTC19, VPS18, GSK3B, KLC1, SNF8, RHOT1, RRAS2, YKT6, RINT1, STAT5B, GOLPH3, DOCK5, URGCP, COPE, TUBGCP2, SEC61B, BNIP1, FIG4, NEDD1, STX7, AGK,
ZWILCH, TRAPPC3, CDC42BPB, RAB8A, TRIM28, NUDC, SLC30A9, HGS, SH3GLB1, RANGAP1, CDC23, BLOC1S1, MYOF, USP9X, MAP1S, SCYL1, PRKDC, SH3GLB2, PLEKHA1, VAC14, SEPTIN11, LRP2, AP1S1, SNX5, OSBPL8,
ATG3, ACSF2, EXOC5, SNX2, CLASP2, LIN7C, TBC1D4, CDIPT, SNX13, ERGIC2, FERMT1, TBC1D1, EGFR, TAP2, WLS, ARHGAP8, PITPNA, CKAP5, LAMTOR3, NCAPG, PPT1, TSG101, ZW10, SNX27, ARFGEF1,
ARHGEF26, EXOC3, PIK3R4, EXOC4, ARL5A, UNC93B1, VPS16, MAP2K2, ERBB3, STX4, RB1, RAB1B, WASH2P, ABI1, VPS35, SHD, LDLR, UBC, SNX14, SRC, GOLPH3L, CDC42BPG, DGKQ, PLEK2, CIB1,
TBC1D15, NF2, PLIN3, TELO2, SMC1A, RAP1GDS1, ADRM1, PLA2G4A, NRAS, CLN5, ARHGAP18, LRP1, RAB18, DYNLL1, MON2, SFT2D2, NEK6, NAAA, LANCL1, KIF5B, ANXA6, GAPVD1, RAB43, GOLGA7, SH3BP1,
XPO7, DOCK1, HLA-B, SMAD2, ERBIN, SEPTIN10, EXOC2, VAMP3, YIF1A, DIAPH1, PDS5B, GOLIM4, CDK1, STAT5A, PPP2R2A, HRAS, RMND1, FNBP1L, TAGLN2, SEPTIN7, RHOA, HAUS1, LEMD3, RSU1, FYN,
EPHB2, PTPN6, CUX1, STOML2, ATR, LRBA, COPB1, CSNK2A2, GALC, EXOC6, VPS11, REPS1, GRB2, MAPK1, SNAP23, IST1, LYN, RLIM, ARFGEF2, CISD2, PMF1, EXOC8, SEC61G, OSBPL3, CALR,
TAOK3, WASHC5, VAPA, SYK, RPS6KA4, SH2D3A, ARHGEF2, ARAF, VAPB, RHOT2, NAGLU, PRKAA1, SNX9, MAPK8, NF1, MAP2K3, RAB2A, DYNC1LI2, RAB1A, FLII, HIP1R, BCAP31, APPL2, SEPTIN9, PTPN1,
NCSTN, STAT1, DCTN2, SKP1, HTT, ATP6V1C2, CLCN7, PRKAB1, SMC4, PITPNM1, AP3D1, HAX1, PIK3R1, SNTB2, PRKAG1, KLC4, ARCN1, ECSIT, DYNC1I2, FGD4, MVB12A, RIN1, ABL1, DTNBP1, RPS6KA3,
CDK5, TBC1D9B, VPS33A, SPC25, CHP1, ELMO3, CSNK1D, GADD45GIP1, KHDRBS1, CHMP6, GOSR1, AP2A1, SEPTIN8, STX12, RBX1, GBF1, NIBAN2, CALM1, OXSR1, CHEK1, ARHGEF1, OSBPL11, AP3S1, STX17, CLPB,
STK39, RALA, SCAMP4, FGD3, NKIRAS2, SGK3, RAP1A, TGFBRAP1, ARF6, DNM1L, GOLT1B, LRP8, RAB35, GRTP1, EXOC1, MTOR, TBC1D10B, EHD4, KIF11, SKIL, STXBP2, EXOC7, PPP1CA, ARHGAP17, SNX8,
GOSR2, PTPN9, RAB7A, VPS28, PPM1B, ANXA9, NCK1, LAMP1, PLCG1, RHEB, RAB9A, SYNJ2BP, STK38, COG3, PDZD8, STARD7, PICK1, MAD2L1, PSEN1, USO1, ERLIN2, MOB1B, SNX6, TAOK1, CDC42SE2,
NAPA, AP2M1, DOP1B, RAB3GAP2, TM9SF1, WASHC4, ZFPL1, LSG1, STXBP3
